Gene list: STK3
Species: Homo sapiens
Database: Enrichr library BioPlex 2017
Set type: proteins that physically interact with the named protein or belong to its complex
Resource: http://bioplex.hms.harvard.edu/

Genes (14):
KIF2B, ZNF420, RASSF2, ZIM2, RASSF1, BTRC, VAPA, SAV1, VAPB, SKP2, ADCYAP1, RASSF6, ZNF695, ZNF133
